Reduced circulating interleukin 27 concentration
Homo sapiens, Human Phenotype Ontology gene annotations

An abnormally decreased concentration of interleukin 27 in the blood circulation.

Identifier: HP:0034174
Parent terms: is a Abnormal circulating interleukin 27 concentration

Genes with this phenotype in their diseases (1):
- CARD10 (caspase recruitment domain family member 10): immunodeficiency 89 and autoimmunity (OMIM:619632, 1/2)
